Carbonates
Homo sapiens, Harmonizome dataset CTD Gene-Chemical Interactions

Organooxygen compounds that are salts or esters of carbonic acid, H2CO3. (Chemical Entities of Biological Interest Ontology, CHEBI_23016)

Link: http://ctdbase.org/detail.go?type=chem&acc=D002254
Set type: chemical
Association: gene-chemical associations by manual literature curation
Measurement: association by literature curation

Genes (7):
CA1, CA2, CA4, CA5A, CA9, CBS, SOD1
